Organism: Homo sapiens
Source: Harmonizome dataset PFOCR Pathway Figure Associations 2024
Set type: pathway
Association: protein-pathway associations extracted from figures in published literature
Measurement: association by literature curation

Genes (8):
ATF4, CTNNB1, FGF2, GSK3B, LRP5, LRP6, RUNX2, WNT10B

Gene list: PMC3220493__F6
Schematic model in which FGF2 stimulation of osteoblast differentiation is partially through modulation of the Wnt/Beta-catenin pathway (Pathway Figure Optical Character Recognition, )
Study: PMC3220493
Link: https://pfocr.wikipathways.org/figures/PMC3220493__F6.html
